NCI-H1339
Homo sapiens, Enrichr library DepMap WG CRISPR Screens Broad CellLines 2019

Set type: genes whose CRISPR knockout reduces the fitness of a cancer cell line
Resource: https://depmap.org/

Genes (349):
ACD, ACSL3, ACTR5, ADAM11, ADSS2, AIP, AKR7A3, AMBRA1, AQP10, ARHGAP9, ARIH2, ARMC5, ASF1A, ASF1B, ASH2L, ASL, ASNS, ASPM, ASS1, ATIC, ATMIN, ATP1B3, ATP5MG, ATP5PB, ATP6V0E1,
B3GNT4, BBLN, BCCIP, BET1, BIRC6, BOLA2, BPTF, BRAT1, BRD8, BTAF1, BTF3, C16orf86, C1QTNF1, CAD, CAMLG, CAND1, CARS2, CASC3, CCDC137, CCDC78, CCP110, CD2BP2, CDC25B, CDK4, CEP55,
CHTF18, CLCC1, CLUH, CMAS, CMIP, COA6, COG6, COQ5, COQ7, COX10, COX11, COX14, COX19, CRAMP1, CRYBB3, CSH2, CTBP2, CTDNEP1, CTSF, CUL5, CWC25, CYFIP1, DARS2, DBX2, DCUN1D1,
DCUN1D5, DDX39B, DIAPH3, DIDO1, DIPK1A, DLD, DLST, DNMT1, DPF2, DUSP11, E2F8, EFR3A, EGLN2, ELAVL1, ELMO2, ELOF1, EML2-AS1, ESCO2, EXOC2, EXTL2, FAHD2B, FANCF, FANCM, FBXO42, FDX1,
FDX2, FLII, FMO1, FOSL1, FOXL2, FOXM1, FPGS, FRG1, FZR1, GCSH, GEMIN2, GLRX3, GLS, GOLGA6L10, GPAT2, GPR137, GPR61, GPX2, GTF2F1, GTF2H2, GTF2IRD2, GTF3C3, GTPBP10, H2BC3, H3-3B,
H3-5, HAPLN2, HEXIM1, HIF1AN, HIPK1, HNRNPA1, HNRNPCL1, HOXD11, HRK, IBA57, ICMT, IER3, IGSF3, INO80B, INTS12, IPPK, ISCA1, ITGAV, ITGB5, JOSD1, KCNA10, KCTD10, KDSR, KIF18B, KIF20A,
KIF22, KIF2C, KLF10, KMT5A, KRAS, KRTAP10-8, LAMTOR1, LARP1, LCMT1, LCN10, LEMD2, LIAS, LIMS1, LIN37, LIN52, LIN54, LINC02875, LIPT1, LLPH, LPAR2, LRIF1, LRWD1, LSM10, LSM14A, LST1,
LUC7L2, MAIP1, MCAT, MED27, MEMO1, MOK, MON2, MRPL22, MRPL24, MRPL30, MRPL37, MRPL46, MRPL47, MRPS18C, MRPS2, MRPS28, MRPS30, MSL1, MXRA7, MYCBP, NAGLU, NAMPT, NCOA5, NDUFA10, NDUFA5,
NDUFB2, NDUFB9, NDUFC2, NDUFS1, NDUFS7, NDUFS8, NEMF, NFE2L2, NFU1, NISCH, NMNAT1, NOA1, NSMCE4A, NSRP1, NTF3, OGDH, OPA1, OR1E2, OSBP, PA2G4, PACS2, PAICS, PALB2, PCED1B, PCNX3,
PDCD6IP, PDS5A, PDZK1IP1, PEX1, PFAS, PGP, PIGH, PMM2, PNISR, POLE3, POLE4, POLQ, PPME1, PPP1CC, PRAMEF17, PRDX1, PRKAR2A, PSAT1, PSMD9, PSME2, PTCD1, PTMA, PTTG1, PXN, RAD1,
RAPGEF1, RBM12, RBX1, REXO2, RFFL, RFK, RHEB, RIF1, RNASEH2A, RNF7, RPIA, RPP25L, RPUSD3, RRAGA, RRAGC, RSAD1, RTKN, SAMD4A, SAMHD1, SAP130, SCNM1, SCRT1, SDF2L1, SENP8, SGCE,
SLBP, SLC25A19, SLC30A9, SLC35A1, SLC35C1, SLC38A2, SLC39A10, SLC3A2, SLF1, SLX9, SMARCA2, SMARCAL1, SMUG1, SNRPB2, SNX7, SOCS3, SPAG4, SPAG5, SPDYE1, SPTSSA, SREK1, SUCO, SUDS3, TAF13, TEF,
TEFM, TEPSIN, TFB1M, TFPT, TM2D2, TM2D3, TM7SF2, TMA7, TMCO6, TMED10, TMEM270, TMT1A, TRIM49C, TRIP12, TRMT10C, TRMT6, TROAP, TUSC2, TVP23C, TWF1, UBE2C, UBE2F, UBE2R2, UBIAD1, UCHL5,
UFC1, UGP2, UMPS, UQCC1, UQCC2, UQCR10, USH1G, USP19, UVRAG, UXS1, VKORC1L1, VPS16, VPS72, WWTR1, XYLT2, YPEL1, YWHAG, YWHAZ, ZFP36L1, ZNF174, ZNF335, ZNF511, ZNF593, ZNHIT1
